Abnormal femoral head morphology
Homo sapiens, Human Phenotype Ontology gene annotations

An abnormality of the femoral head.

Identifier: HP:0003368
Synonyms: Abnormal head of thigh bone; Abnormality of the femoral head
Parent terms: is a Abnormal femoral neck/head morphology
Child terms with annotated genes: Lateral displacement of the femoral head (1); Hypoplasia of the femoral head (5); Broad femoral head (2); Flattened femoral head (7); Delayed femoral head ossification (3); Abnormality of the epiphysis of the femoral head (82); Dysplasia of the femoral head (6)

Genes with this phenotype in their diseases (2):
- DYM (dymeclin): Dyggve-Melchior-Clausen disease (ORPHA:239, frequent)
- SMARCAL1 (SNF2 related chromatin remodeling annealing helicase 1): Schimke immuno-osseous dysplasia (ORPHA:1830, very frequent)

Further genes annotated to more specific terms (90):
- IYD (iodotyrosine deiodinase)
- PLOD3 (procollagen-lysine,2-oxoglutarate 5-dioxygenase 3)
- TSHR (thyroid stimulating hormone receptor)
- LHX3 (LIM homeobox 3)
- SBDS (SBDS ribosome maturation factor)
- DUOX2 (dual oxidase 2)
- PRG4 (proteoglycan 4)
- COL11A2 (collagen type XI alpha 2 chain)
- CCN6 (cellular communication network factor 6)
- SLC13A1 (solute carrier family 13 member 1)
- SIL1 (SIL1 nucleotide exchange factor)
- FN1 (fibronectin 1)
- DUOXA2 (dual oxidase maturation factor 2)
- HESX1 (HESX homeobox 1)
- ATP7A (ATPase copper transporting alpha)
- SLC26A2 (solute carrier family 26 member 2)
- RET (ret proto-oncogene)
- TRAPPC2 (trafficking protein particle complex subunit 2)
- SRP54 (signal recognition particle 54)
- MATN3 (matrilin 3)
- UNC45A (unc-45 myosin chaperone A)
- POP1 (POP1 ribonuclease P/MRP subunit)
- TBX4 (T-box transcription factor 4)
- GLB1 (galactosidase beta 1)
- SLC2A10 (solute carrier family 2 member 10)
- AIFM1 (apoptosis inducing factor mitochondria associated 1)
- PHLDB1 (pleckstrin homology like domain family B member 1)
- WNT5A (Wnt family member 5A)
- CANT1 (calcium activated nucleotidase 1)
- KIF22 (kinesin family member 22)
- RAD21 (RAD21 cohesin complex component)
- SLC39A13 (solute carrier family 39 member 13)
- TINF2 (TERF1 interacting nuclear factor 2)
- RINT1 (RAD50 interactor 1)
- HS2ST1 (heparan sulfate 2-O-sulfotransferase 1)
- PROP1 (PROP paired-like homeobox 1)
- EXT1 (exostosin glycosyltransferase 1)
- RNU4ATAC (RNA, U4atac small nuclear)
- IFT140 (intraflagellar transport 140)
- COMP (cartilage oligomeric matrix protein)
- RSPRY1 (ring finger and SPRY domain containing 1)
- EP300 (EP300 lysine acetyltransferase)
- RAB33B (RAB33B, member RAS oncogene family)
- EXTL3 (exostosin like glycosyltransferase 3)
- BRF1 (BRF1 general transcription factor IIIB subunit)
- COG1 (component of oligomeric golgi complex 1)
- PEX5 (peroxisomal biogenesis factor 5)
- CSPP1 (centrosome and spindle pole associated protein 1)
- PCNT (pericentrin)
- HSPA9 (heat shock protein family A (Hsp70) member 9)
- IFT54 (intraflagellar transport 54)
- KIAA0586 (KIAA0586)
- CDC6 (cell division cycle 6)
- FZD2 (frizzled class receptor 2)
- TG (thyroglobulin)
- IDUA (alpha-L-iduronidase)
- TSHB (thyroid stimulating hormone subunit beta)
- GNPTG (N-acetylglucosamine-1-phosphate transferase subunit gamma)
- ACAN (aggrecan)
- IFNGR1 (interferon gamma receptor 1)
- COL1A2 (collagen type I alpha 2 chain)
- IHH (Indian hedgehog signaling molecule)
- DVL3 (dishevelled segment polarity protein 3)
- DVL1 (dishevelled segment polarity protein 1)
- COL1A1 (collagen type I alpha 1 chain)
- TONSL (tonsoku like, DNA repair protein)
- TRPV4 (transient receptor potential cation channel subfamily V member 4)
- CREBBP (CREB binding lysine acetyltransferase)
- SRCAP (Snf2 related CREBBP activator protein)
- MTX2 (metaxin 2)
- NEK9 (NIMA related kinase 9)
- COL9A1 (collagen type IX alpha 1 chain)
- UFSP2 (UFM1 specific peptidase 2)
- LHX4 (LIM homeobox 4)
- EFL1 (elongation factor like GTPase 1)
- B3GALT6 (beta-1,3-galactosyltransferase 6)
- TPO (thyroid peroxidase)
- TREX1 (three prime repair exonuclease 1)
- COL10A1 (collagen type X alpha 1 chain)
- ADAMTSL2 (ADAMTS like 2)
- PIK3C2A (phosphatidylinositol-4-phosphate 3-kinase catalytic subunit type 2 alpha)
- CHST3 (carbohydrate sulfotransferase 3)
- COL2A1 (collagen type II alpha 1 chain)
- TRPS1 (transcriptional repressor GATA binding 1)
- SKIC3 (SKI3 subunit of superkiller complex)
- DNAJC21 (DnaJ heat shock protein family (Hsp40) member C21)
- SLC5A5 (solute carrier family 5 member 5)
- RAB3GAP2 (RAB3 GTPase activating non-catalytic protein subunit 2)
- POU1F1 (POU class 1 homeobox 1)
- MIR140 (microRNA 140)
